# Salmeterol

Organism: Homo sapiens
Source: DSigDB
Evidence: text mining of abstracts

Genes named with it (10):
- ARCN1 (archain 1 coat protein complex I subunit delta): PMID 19717476, 21367594, 21696934, 20384558, 20631816, 21159140
- DNAI1 (dynein axonemal intermediate chain 1): PMID 21617360, 24144670, 20534183, 23583567, 23300347, 20865575
- FEV (FEV transcription factor, ETS family member): PMID 20619353, 20929609, 22235841, 21080743, 24920884, 23226113
- IL13 (interleukin 13): PMID 22192967, 23638317, 20167147, 21434340, 22025058, 20045483
- IL6 (interleukin 6): PMID 22231554, 22121382, 22155101, 22090363, 20423350
- NEUROD1 (neuronal differentiation 1): PMID 24928338, 20485938, 24772585, 21954512, 23996715, 20703071
- OPTN (optineurin): PMID 22121382, 22032685, 22090363, 21917909, 20423350, 24819142
- PDE4A (phosphodiesterase 4A): PMID 23375225, 24227907, 24227907, 24227907, 20392484, 20392484
- TLX1NB (TLX1 neighbor): PMID 23219347, 20303247, 23967106, 21397482, 21548196
- TNF (tumor necrosis factor): PMID 23296426, 22306235, 22328823, 20061444, 22554368, 24819142
